Relations of Homo sapiens PRPSAP1 in MSigDB transcription factor motif sets, through Pathway Commons

PRPSAP1 has its expression controlled by ESRRA; SF1.